# regulation of AV node cell action potential (GO:0098904)

Organism: Homo sapiens
Source: miEAA, GO Annotations indirect mature

microRNAs (20):
hsa-miR-296-3p, hsa-miR-25-3p, hsa-miR-6760-5p, hsa-miR-6736-5p, hsa-let-7c-5p, hsa-miR-6776-5p, hsa-miR-5589-5p, hsa-miR-4701-3p, hsa-miR-889-5p, hsa-miR-342-3p, hsa-miR-26b-5p, hsa-miR-335-5p, hsa-miR-4505, hsa-miR-17-5p, hsa-miR-375-3p, hsa-miR-5787, hsa-miR-4430, hsa-miR-1262, hsa-miR-6842-3p, hsa-miR-3652
